Organism: Homo sapiens
Source: Harmonizome dataset GeneRIF Biological Term Annotations
Set type: biological term
Association: gene-biological term associations from literature-supported statements describing functions of genes
Measurement: association by literature curation

Genes (128):
ABCC1 ABCC8 ADRA1B AGTR1 ANO1 APP ASIC1 BDNF C9orf72 CACNA1A CACNA1C CACNA1D CACNA1G CACNA2D2 CACNB4 CALM1 CASR CFTR CHRNA4 CHRNB2 CHRNB4 CLCN1 CLCN3 CLCN5 CNGA3
CNR1 CYBB DLG1 FGF13 FGF14 GABRA1 GABRB3 GABRE GLRA1 HCN1 HCN2 HCN4 HEPACAM HTR2A HTR3A ITGA5 ITGB1 KCNA1 KCNA2 KCNA4 KCNA5 KCNAB2 KCNC1 KCNC2 KCNC4
KCND2 KCND3 KCNE1 KCNE2 KCNE3 KCNE4 KCNH2 KCNIP2 KCNJ10 KCNJ11 KCNJ15 KCNJ3 KCNJ4 KCNK1 KCNK16 KCNK18 KCNK2 KCNK3 KCNK9 KCNMB2 KCNN2 KCNQ1 KCNQ2 KCNQ3 KCNQ4
KCNQ5 KLHL1 LRRC8A MAPK14 MAPK8 MLC1 ORAI1 ORAI3 P2RX7 PANX1 PIKFYVE PKD1 PRKAA2 PRNP PSEN1 PTEN RHAG RHCG RLN1 RRAD SCN10A SCN1A SCN2A SCN4A SCN4B
SCN5A SCN8A SCN9A SCNN1A SGK1 SGK2 SGK3 SLC1A1 SLC1A2 SLC1A6 SLC26A9 SLC34A1 SLC36A1 SLC6A4 SNAP23 SNX27 SOD1 SRC STC1 STIM1 TPCN2 TRPC3 TRPM4 TRPM7 TRPM8
TRPV1 TRPV4 VSNL1

Gene set: currents
